Gene set: MP_INCREASED_ANTI_DOUBLE_STRANDED_DNA_ANTIBODY_LEVEL
Species: Mus musculus
Database: MSigDB 2026.2.Mm, Mammalian Phenotype Ontology
Description: increase in the level of antibodies that recognize double stranded DNA
Exact source: MP:0004762

Members (65):
Ighg1 Lig4 Rassf5 Pgap3 H2-Ab1 Tnfrsf13b Ncf2 Timd4 Ro60 Traf3ip2 C9orf72 Cd1d1 Blnk Ikzf3 Ifih1 Tlr8 Trex1 Rc3h1 Il2rb Rnf128 Fcmr Esr1 Nfe2l2 Unc93b1 Fgl1
Dtx1 Lat2 Tnip1 Mir146 Tank Cdkn1a Ptprc Pik3c2a Tlr7 Fasl Fen1 Pkn1 Grk6 Ighm C4b Was Mir210 Fam210b Fcgr2b Lyn E2f2 Pik3cd Ptpn22 Cr2 Il6st
Lat Nlrp3 Havcr1 Gadd45a Bcl2l11 Tbc1d10c Zc3h12a Cd22 Apoe Dnase1 Tyrobp Fas Mfge8 Cd72 Mta2
